Organism: Macaca mulatta
Source: Gene Ontology annotations
Aspect: biological process
Evidence codes: IEA electronic annotation

Genes annotated directly (3):
- NECTIN3 (nectin cell adhesion molecule 3): involved in, IEA
- GORASP1 (golgi reassembly stacking protein 1): involved in, IEA
- GORASP2 (golgi reassembly stacking protein 2): involved in, IEA

Further genes annotated to more specific terms (35):
A0A1D5QGH4 ANK3 ARFRP1 ATP6AP1 BLZF1 GGA1 GGA2 GGA3 GOLGA4 GOLGA7 GOLPH3 GOLPH3L GRIP1 GRIP2 LRRC7 NSF NSG1 OPTN PHAF1 PREPL RAB11A RAB11FIP3 RAB26 RAB31 RAB34
RAB7A RILPL1 RILPL2 SNAP23 SORL1 SPTBN1 SYS1 VAMP5 VAMP7 VPS35

GO term: establishment of protein localization to plasma membrane
The directed movement of a protein to a specific location in a plasma membrane.
Identifier: GO:0061951
Parent terms: is a establishment of protein localization to membrane
Child terms with annotated genes: Golgi to plasma membrane protein transport (22); endosome to plasma membrane protein transport (11); protein transport from ciliary membrane to plasma membrane (2)
